ventricular (matrix) zone of cerebellum
Homo sapiens, Harmonizome dataset Allen Brain Atlas Prenatal Human Brain Tissue Gene Expression Profiles

Set type: tissue
Association: gene-tissue associations by differential expression of gene across tissues
Measurement: gene expression by microarray

High expression (1642):
STAT5B, MAB21L3, SMOC1, GPR137, RAB9BP1, ADORA2A-AS1, LOC729680, S1PR3, RASL12, CACUL1, FAM53C, ABHD17C, TMEM47, ERGIC1, CANX, SCHIP1, ZNF19, B3GALT5-AS1, GINM1, NOTCH1, MGC16275, TRIM39, LRRC57, LOC100128164, CRYL1,
PPIL1, ELAC1, MASP1, FBXW8, PPIB, TEX9, DUS4L, SMAD1, GOLM1, PNP, CALR, AIG1, ASXL2, E2F5, PSKH1, APEX2, RFX1, MKX, PAX3, MTF1, RPS12, TMPRSS7, PLPP1, NKAIN4, AGPAT3,
SPATA42, UBL3, ZNF784, CDCA8, ZNF346, SMCO4, ISCA2, WWC2-AS2, PPP1R8, DLG5, FRMPD2, ATP1A2, TGFB2, DDX52, MFGE8, WIPF2, XPO4, COBLL1, CCDC102B, CHD6, MLC1, TMEM184C, FSTL5, PPIF, MLIP,
GAR1, CARMIL1, GYG1, ILDR2, H4C3, EEIG1, RBBP4, LYPD1, CCDC198, SEPTIN9, ZFP36L1, TESC, BBS12, WWC1, AFDN, ENTPD7, CNPY1, ADGRG1, LOC100049716, ADAM17, WNT5A, LRP10, PTCD3, ORMDL2, CFAP263,
CRLS1, SLC9B1P1, LINC01205, S1PR1, FXYD6, AGR3, ITGB5, GAS2L1, GSTM2P1, IFT70B, GID8, ARHGEF28, PRR29, SLC9B1, CHURC1, ECM2, ZSCAN12P1, GREB1L, CPE, AK4, PIK3C2G, PURB, BBX, RAB22A, ZNF112,
TTC17, TXNRD3, PRDX4, FMR1NB, HEY2, CUEDC1, BMPR1B, KHDC1, SELENOK, CEP162, COL27A1, NPAS3, STOM, TTC7A, GCC2, CCDC127, SLC35F1, LPAR4, PARP3, F3, TRIL, C8orf34, P2RY2, TFPI, TIMMDC1,
LRRC69, TMEM9B, PLAGL2, AGTR1, TGFBR1, USP36, TMEM187, NEXN-AS1, PPARD, WDR49, KIF1B, TLR3, PON2, TMED10, FZD3, MAP7D3, VEGFC, CPB1, IFT80, ZC2HC1C, DENND2B, ITM2B, SLC6A16, SNX33, LOC440934,
RNF13, GNG5, LINC00310, SNCAIP, MIPEP, MRPS17, TKTL1, EN2, CPLANE2, ASCC1, ECRG4, PRR5L, SCARA3, HCG22, DNAAF8, SCN4B, DZIP1L, EHF, OCLN, ADAMTS6, FREM1, PTTG1IP, LINC00543, DTX3L, FZD10,
BTN3A2, DNAAF10, IFT22, TMEM229A, DDR1, JRK, SPON1, IL5RA, COMT, KCNH1, BBS9, COL22A1, RIPOR3, PRPF38A, TSPAN31, DISP1, ABCB6, RNF135, CCDC47, GABPA, RMDN3, DHRS3, GRSF1, ABCC9, HEATR5A,
LOC400756, RBM43, EFCAB11, GDF10, PCDHGA7, RNF43, PRDM13, SSB, TSEN15, ANKRD54, CDYL, HEBP1, TTLL13, SMIM19, AR, TTC23L, SLC15A2, DECR1, SSPN, CCDC159, DNAJB13, ACR, IFT38, C6orf118, BBS1,
GCC1, CRB1, FHL1, ANXA7, ITGB7, TOB1, SIGLEC12, MGST1, SOX15, IFT46, CRISPLD1, RPLP1, DNAH7, CCDC40, ABITRAM, SULT1C4, AP5S1, ABHD16B, TTYH1, EEF1A1P9, ASB14, CETN1, SPATA24, ZBTB11-AS1, SLC31A1,
CETN2, GDPD2, TUBB4B, AMT, MAP2K5, PLEKHG4B, FAM228B, EFCAB12, TRAF3IP3, TMX2, NELFE, PDCD7, C22orf23, TIMM29, DHRS7B, ZCRB1, NLRX1, GEMIN8, MLYCD, TSPAN3, FBP2, PDLIM5, CPXM2, TMEM254, FBXO36,
ST8SIA1, PACRG, EEF1AKMT1, STAT1, ERBB2, CIMIP2C, VIPR2, CEP19, TMEM231, PDIA4, EFHD1, ALG1, C10orf67, PLXNB1, DNAAF3, UBAC2-AS1, TYMSOS, DUSP18, CFAP92, MARVELD2, LHFPL2, CD99, ZDHHC4, GPM6B, DRC7,
AKAP14, YIPF1, GLT8D1, RP2, TNFRSF11B, CCDC74B, STX16, LAMP2, GLUD1, ZSCAN5A, STOML3, DNAH6, GABRG1, GJB6, TEKT4, SUGCT, ITPKB, NTRK2, TGFBI, TCF12, GASK1B, KRT10, CFAP43, LRRC34, RSPH3,
POLR2G, HYDIN, UNC119B, NME9, TCF7L1, SPCS2, KIF6, SMO, SLC22A16, LRRC9, SULT1B1, LIAT1, AK1, CPSF2, MARCKS, ZFP36L2, ARHGAP31, ZCWPW1, SVIP, ADIRF, DNTTIP1, ZBTB3, KIF13B, MAGT1, MMP19,
DTNA, GCSH, SPACA9, GPC1, CCDC74A, RAB36, SIRT3, TCP10L3, CLN5, DPAGT1, AMFR, RPGR, FBXL13, LRRC37BP1, ZBBX, IFT172, ATP2C2, TRAM2, WWP2, GATAD1, GM2A, ZNF20, RPS25, ZNRF3, POFUT2,
SOX9-AS1, DRC2, DYNLT5, CMTM3, TFCP2, DCDC1, RBM41, SEMG1, DNAAF19, LOC149351, CFAP100, PALD1, DAW1, BAG3, IMPACT, TSPAN33, ZNF563, CHAD, MDFIC, GPR39, PYROXD2, IFIH1, TMEM17, LIFR, CIB1,
ST7L, FTCDNL1, IDH2, CFAP276, MESD, TCTN1, C6orf89, FGFR1, PRM3, TMEM248, ABHD1, BBS4, CFAP221, CFAP90, C6orf52, ENOSF1, STX17-AS1, SLC22A5, SLC49A4, SYTL3, DDO, RSPH14, FOXJ1, LOC400099, RAD9B,
LOC283701, DYDC2, C2orf72, GALC, CHD1L, CYS1, ERAP1, DNAAF1, CHDH, TMEM107, EPDR1, FANCF, CD9, UBE2H, ELP4, ZNF396, CCDC140, FAM86C2P, IRAG1, CEP126, HEMK2, SNTB1, PTPN21, AK8, OR8D1,
EFCAB6, DNALI1, CMC4, CFAP74, CBR1, MEIG1, TEKT1, MAGEB2, EFHC1, CFAP73, SLC47A2, DNAH12, CCDC39, C1orf141, CFAP161, CCDC170, ZNF295-AS1, LCA5L, CD44, FAM216B, ENO4, ENKD1, PTF1A, LRP2BP, LRRC43,
SULT2B1, SPATS1, ABCC11, LRRIQ1, CCDC81, DNAH11, GLDC, YIF1A, CIMAP3, LRRC74B, LMLN, ZHX2, PSPH, CATSPER2, PRDX6, KIF19, ZNF474, TPST2, VPS25, ENPP2, CFAP157, FAM229B, NTPCR, PIGB, DYDC1,
CPT2, AHCYL1, GALNT3, LRGUK, SPMIP6, ALDH9A1, SALL2, GAS2L2, SPATA17, GLB1L, KLF15, MMP14, TPTE, SEC61A1, SPAG16, MORN1, PCDHGB2, NME5, CERS1, DRC10, GJB2, GLUD2, CFAP126, SPA17, RIBC1,
LRTOMT, CFAP53, NME6, PARD6B, GZMB, ENKUR, DDX54, PI16, WLS, SMYD3, SLC41A1, SCAMP2, PPIL6, OPHN1, EYA4, TMEM129, AFG1L, ALG8, RUFY1, SUGT1P4-STRA6LP-CCDC180, PPP1R42, WDR73, ZMYND10, ZZZ3, TRIM5,
C7orf57, CAPSL, CFAP206, CHST9, B9D2, CBY1, CFAP299, TTLL4, FLJ45079, GPBP1, POC1B, HIPK1, STMND1, CFAP210, POP5, TTLL5, ZNF473CR, VMA21, BEST1, STIM1, MDFI, PDE1C, MALSU1, MTMR11, CFAP251,
TTC29, FUCA2, PTN, MEST, CFAP91, MAK, CFAP69, CLU, RILPL2, LIX1, ADGRA3, TRPC5OS, MPV17, OXGR1, CCDC30, B3GNT5, CATIP, CFAP47, LOC644135, RSPH4A, FBXW9, TM9SF1, NEBL-AS1, PIERCE1, RABL2B,
CFAP44, IFT57, WDR35, MNS1, SNX31, SURF4, AGAP2, FAF2, DNAJC16, RPGRIP1, MUC20, SNTA1, ZBTB12, PEX11G, RPGRIP1L, MLF1, CYP26B1, CIMIP5, TSPAN11, SNRPD3, PIH1D2, MPDZ, PRMT9, OR10G7, CMTM6,
CRB2, PAXIP1-AS2, ICAM4, CD81, SEPTIN2, DALRD3, DYNLT2B, SYPL1, TMED7, OSCP1, CCDC191, STON1, SGPL1, CFAP298, LPCAT1, LRRC71, ZNF572, DLEC1, MORN5, JHY, CGAS, DRC5, MAP3K19, IQUB, NCSTN,
FHAD1, CFAP96, CASC2, RAB40A, DNAAF6, SPAG8, CCDC146, PSENEN, CABCOCO1, MUC4, HDDC3, DNAAF4, CCDC66, CFAP70, SPINK1, ZDHHC14, COLQ, IKZF2, LZTFL1, ARL6IP5, SAXO4, PLCD1, CCDC102A, CEBPD, PDCD4,
SPEF2, PARD3B, DNAI7, TOGARAM2, CHCT1, PLTP, CDKL4, AK7, HACL1, OMA1, ACCS, ACADSB, FAM74A4, ABCC6, DHRS4-AS1, HSBP1, CAPS2, AGBL2, CLXN, DNAJC28, RAVER2, PPP2R5A, CD36, DYNLRB2, ACAA2,
UBXN10, KIRREL1, TFAP2E, EFEMP1, DCDC2, ZSWIM1, C3orf22, RPN1, MPHOSPH6, DRC1, VEPH1, WNT3, ANKFN1, WEE2-AS1, ZBED1, TSNAXIP1, HRCT1, SPATA33, CIMIP6, CIMIP2B, GPR135, CASP9, PDPN, SERPINB6, NACC2,
RANBP3L, C10orf105, RRAGD, CCDC80, ATRAID, RNF141, CCDC8, RGS22, SDHAF3, CFAP107, C1orf87, DNAI2, RAB5A, STK33, MRPL57, SAXO2, LRRC23, DMD, DNAI4, FAM74A1, CCDC89, TRAM1, ROPN1L, SPAG17, NPTX2,
ABI1, CIBAR2, CEP41, FLNC, CFAP52, CLEC9A, LRRC17, FGF1, MFRP, STK36, DTWD2, ARHGAP12, NFATC1, FAM167A-AS1, PIGY, DIPK1C, LRRC46, FAM182B, MRPL19, DDIT4, NOTCH2NLA, AQP4-AS1, GBP5, TAB3, HSPE1P7,
DRC11, APH1B, MSTN, C22orf15, MSX2, GBA3, COL12A1, SCUBE2, LOC442293, DRC9, LCAT, TMBIM4, C11orf97, CFAP300, ITIH5, NEK11, AHNAK, TDRD1, ITPR2, ANGPTL2, GDE1, BBOF1, CIMAP1B, OGFRL1, RFX2,
ADAMTS16, DNAI3, ARMC3, CCDC181, CCDC13, HOATZ, TM7SF3, DNAI1, LINC00661, AKR7A2P1, SKIL, CFAP144, SFRP4, RCL1, DEFB4A, CYP4Z2P, SPAG6, ZMYND12, DNAH9, CDADC1, ERLN, UEVLD, PHGDH, LAMA4, CFAP77,
LRRC27, VASN, DRC3, SERTAD2, ODAD2, RSPH1, RIBC2, PTRH1, IRAK1BP1, APOBEC3D, TMEM232, NIM1K, PLIN3, TEX26, APOM, NIP7, GLIPR1L2, MOK, HHIP, ALDH7A1, LITAF, FBXO15, PRR18, SLC51B, KIF9,
ABCD2, ZNF221, HHAT, PTGR2, FBLN5, EFHC2, PDIA3P1, ZNF106, SND1-IT1, BLID, CIMIP2A, PSAT1, COPS9, DARS1, RIDA, GPSM2, ADD3, CRNDE, PRCP, CFAP45, CYBRD1, CFAP119, BTN2A3P, SPEF1, ARID5B,
ARMH1, MRPS28, COL6A1, NWD1, MDH1B, ULK4, SELE, HSD17B4, RASSF10, MYCBP, EFCAB14, PLP1, DAD1, DBT, PTPMT1, NDE1, MGMT, POLDIP2, GCNT4, AGTRAP, DNPH1, CDC42EP4, ANKS6, HSPE1, ALDH6A1,
IFT70A, TDH, SOCS6, DNAAF11, CTSZ, BTD, CALU, MINDY4, ZC3H12D, LMNA, ARHGAP5, KDSR, SPICE1, TMED10P1, YLPM1, ADHFE1, NKAPP1, DRAM1, GLIS3, ACOT13, CWC25, FASTKD3, PLRG1, ORAI3, BHLHE40,
HSDL2, TAS2R40, RNF130, CDH15, CERKL, TPPP3, LRRC18, RGPD1, CEP112, SNX3, TMEM237, SHISA6, TRIP6, TPTE2P3, ECI2, MSX2P1, ZCCHC8, FSCN3, TMPRSS5, HSPD1, TREX1, DYNLT2, BCAN, SPATA18, ARHGEF26,
ZNF235, FICD, METTL15, C11orf52, GALNT7, PRELID3A, TMEM109, PPP1R3B, NUP62CL, CPLX4, AIRE, FAM181A, GUCY2GP, ODC1, AOX1, LIAS, CD109, LEPROT, COX16, FPGT, OXER1, C8orf58, MORN2, CAPS, MALAT1,
BCL2L14, HSD17B8, LRRC10B, IFT56, B9D1, RBBP9, WWC2, AQP1, IFT74, MIDEAS, CLDN14, RFC1, LOC401098, ARHGEF18, CAB39L, IGHG4, GRAMD2B, SGCG, GPR137B, TIGD4, ITGA4, TFF1, PHACTR2, ANK2, ZNF395,
C1orf94, BCO2, EMP2, LRRIQ3, CTDSP1, CC2D2A, ADAMTS10, CCDC138, PPIC, RBM12, INKA2, NPC2, NUDT7, HSPA1L, FAM81B, WNT2B, ODAD3, GMPR, RAMP1, MIR1915HG, RBM38, OR13H1, LRRC45, EMC10, SIL1,
NADK2, MTMR10, TEKT2, ANKRD37, NUDT17, RNF2, PTGER2, RTCB, KCTD2, SNX6, B3GLCT, SCARNA17, SLC71A2, XAGE3, RHOXF2, AQP6, PRODH, CPQ, GOLM2, GATD3, GOLPH3L, CHST6, ARL13B, PLAAT2, TMEM190,
SNAPC5, PCDHGB7, SLC34A2, IKBKB, GLTP, STT3A, LOC100288860, BARX1, POGLUT3, SMAD5, BMX, ODR4, KRABD1, MECP2, TRAF3, STOX1, MLEC, KCNJ8, PDE6B, MRPS16, EFHB, RAB8A, CEACAM7, SLN, DONSON,
TSPAN19, RASEF, MROH6, SLC22A3, KRTAP6-3, ITGA7, CEPT1, SUMF2, CCNO, LOC284412, ZMAT3, TCTN3, NSUN7, CIITA, PTPRA, AKIRIN1, TEKT4P2, TOR3A, ZDHHC11, RPP25L, PIAS3, SLC13A2, KDM1B, SPTA1, FKBP14,
ANKRD13C-DT, WDR38, ADPGK, AGA, LCT, TNFRSF19, IQCK, DNAL1, ABCB11, EIF5A, ABCD4, DYRK4, PLOD1, EPS8, KASH5, SNTN, PPARA, AGBL4, HACD4, CNMD, ANXA4, IFT88, OAS3, TMEM67, ZBED3,
EMC4, INTU, ACSS1, KIRREL2, UBE3B, TENM1, PRSS8, SERPINI2, BMP2K, ABHD15, IL12RB1, MED20, DPP7, SPMIP9, PIGN, DPH6, P3H4, SPRY1, OR7G1, HMCN1, KCNRG, ADAMTS12, SMPD2, NEXN, KPNB1,
SPAG1, VCL, RHBDD3, DAG1, PPP2CB, MYOF, PITPNC1, CLBA1, HOGA1, ACER1, PPIG, KDM3B, HNRNPF, GAN, ORC3, YAP1, LIN52, DOC2GP, AKAP3, KCNK13, POLD3, C9orf50, KCNJ11, ABAT, IRX5,
SPART, XBP1, STUM, ADK, LOC100132306, PIK3C3, DNAH5, OSTCP1, TCTN2, MRAP, UBAP1L, ITGB4, ITPRID2, GTF3C6, WDR54, LOC100131564, OR2H1, HEXIM1, MAIP1, LRRC58, DRC8, DSCR8, MAPKAPK3, ANXA2P3, UBTD1,
KCTD11, IFT81, ANGPTL7, ZBTB37, TMEM82, DNAJC25, WAC, C2orf81, RHOBTB1, SCCPDH, UMAD1, FOLR1, TXNDC12, HDLBP, FAM161A, NINJ1, PIRT, RSPH10B, TMEM42, TSPAN6, APOLD1, DPP8, FGF17, GHR, EPG5,
IQCH, CXCL2, ARVCF, GRAMD4, NPHP1, KBTBD3, TTC8, ZNF300P1, TMBIM6, FAT1, C11orf16, AGPAT5, PRSS35, FBP1, TGIF2, ITGAE, SLC38A12, PDIA3, PDIA5, KLHDC9, MXRA8, BAG2, VEZF1, RHOA, CDH23,
NMT1, TMEM59, PMP22, FOLR3, MAN2A1, GRIN2A, GNPTG, MCC, RLN2, KLHL34, PLEKHA7, BROX, KCNJ10, CCDC190, NOTCH2, NUDCD2, BOC, ANO9, GSN, STC2, INAVA, CMTR2, PLPP3, COX20, LOC339803,
LRATD2, MFAP3L, ANKRD42, COL2A1, DIO3OS, FKBPL, ANGPT1, NPHP4, C11orf65, VPS13B, HFM1, PDPR, METTL16, SCN11A, ADAM32, MAPK4, NECAP2, ACTR2, LCA5, WDR19, UHRF1, PLOD2, PDIA6, CRACR2B, ASPNAT,
AASDH, TYR, POFUT3, KATNAL1, PNPLA4, RIT1, MAPK1, KCNN3, BCL10, WDR27, ALMS1, LAP3, LOC388849, FZD10-AS1, RIPOR2, DNAAF5, UBIAD1, SLC6A10P, SLC38A6, LOC728533, GPRC5A, YIPF7, HOMEZ, ARSB, SLC43A2,
DPY19L2P2, PARP4, RHOH, C1GALT1, WASHC5, JDP2, SAP30, C8orf76, LOC100129434, TTC12, HSPA2, TYMP, GEMIN8P4, HEXB, TJP2, CIRSR, EXPH5, TMEM218, ADCY8, SDHD, CCDC157, TNFAIP8, BNIP3L, ARHGEF10, GALNT1,
CRELD2, EXOC5, RIPK2, GNA15, SERPINA1, BEND3P3, LIPA, TIMP2, DZIP3, NRG4, MIR9-2HG, GFAP, ROPN1, COLEC12, CNTRL, NR3C1, REPIN1, SPARCL1, SLC40A1, ANKEF1, DPCD, ZNF382, ALG1L1P, ARHGEF6, GSTK1,
TST, LRRFIP2, DCP1B, PXN, ACAD10, NR1H4, RASSF9, HES1, ZP2, LOC646890, CCDC121, PALS1, CABIN1, TRPA1, DDIT4L, SUPT7L, MARCO, SGCB, CPLANE1, RABL2A, LACTB2, LRRN1, BRD3OS, CD63, PIGH,
QKI, DYNC2H1, CDH20, PRXL2C, PLXDC2, FMO4, DIS3L2, CASTOR1, VAMP3, TTC21A, CKLF, LOC100288798, RCOR3, TSGA10, LRRC4, GPR107, EDNRB, HSD17B2, C2orf42, PARN, SLC38A3, CLNS1A, TCP10L, PPP1R16A, QPCTL,
RTL1, LOC100130987, UBL5, GTPBP2, DDAH1, MAPRE1, GSDMD, S100A13, TAF1B, NAPSA, EVI5, SIPA1L1, SPATA4, TMEM35B, LENEP, OCSTAMP, ACSL6, EAF2, NKX3-1, TNFRSF10C, GNG12, TTYH2, SDF2L1, ZNF577, DUSP14,
CTBS, IL6ST, CD72, KCNE2, ZC3H12A, RBIS, GALM, DBI, NUCB1, SRI, ZNF234, OR7E24, ACAA1, AKAP19, TJP1, LRRC10, LRPAP1, LOC729603, KRT10-AS1, SNAPIN, MPL, ATG9B, CCDC97, CFAP46, LOC100287590,
FAM199X, SPACDR, C5orf24, CSNK2A2, CCDC134, TULP2, ODF2, PLCD3, PGAM2, NPHS1, EFCC1, SOX9, ASAP2, SUGT1P3, STK3, LAMA1, ZG16, PTGDR, NEK4, CNDP2, PGM3, RIN2, ZNF788P, RIOX2, RHBDL2,
SKI, LINC02913, HEXA, PIGK, U2AF2, SERPINB1, RAB38, NHLH2, PHF11, TEX46, ATRN, RIOK3, RSPO2, GREM1, METTL25, ESRP2, GRIK1, CFAP141, C1R, CTSB, RHBDD1, CHST3, AASS, NES, CDH19,
SNX13, H3-4, ODAD1, DNAJC22, GPR156, ANXA1, TMEM223, TTC23, SIDT1, SLC29A1, CHIT1, ANKRD20A9P, IGFBP2, MRGPRX4, NEDD1, DTD2, IL17RB, TEAD1, C22orf39, INO80B, VGLL2, JAM2, FSTL1, TMEM216, TPP1,
RASSF2, SOX13, LAPTM4A, TYW3, TIMP3, C19orf18, CT62, LINC00852, LDLRAD4, HPS5, SLC1A3, OR8S1, CP, MXI1, JPT2, OR7E156P, OR4X2, TEX12, TMEM239, MIEF1, NCCRP1, FAM89A, WDR90, TSTD3P, FERMT1,
BCL2, CHMP4B, NHLRC1, LOC401913, CREB3L2, RTP4, ZNF132, APBB2, DIPK2A, REEP6, SLC7A11, PRP4K, FBXL22, MKLN1, SH2D4A, CFAP97D1, RNF19A, SAMD5, ATG9A, SLC44A2, SOX2, NFIA, SYNE1, ZFP2, CC2D2B,
SAXO1, DUSP19, RPAP2, SGMS1, RBPMS2, SREK1IP1, NAXE, KDELR3, OR4K1, IMMP1L, UBE3D, CSRP3, PDSS1, TC2N, OLFML2A, KANSL1-AS1, TRMT10B
